Rotting teeth
Homo sapiens, Enrichr library DisGeNET

Set type: genes associated with a disease
Resource: https://www.disgenet.org

Genes (94):
AGA ALPL AP3B1 ARVCF ATP6V0A2 ATP6V1A ATP6V1E1 ATR CA2 CAV1 CCN2 CCR6 CDH1 CDH11 CDH3 CNNM4 COG6 COL17A1 COL3A1 COL5A1 COL7A1 COMT COX4I2 CRLF1 CTC1
CTNND1 CTSK DKC1 EP300 ERCC6 ERCC8 FAM111A FERMT1 FGF10 FGF3 FGFR2 FGFR3 GALNS GJA1 GLB1 GP1BB HIRA HLA-DRB1 IFIH1 IFT52 IRF5 ITGB4 JMJD1C KLK4 KRT14
KRT16 KRT17 KRT6A KRT6B LAMA3 LAMB3 LAMC2 MAPRE2 MBTPS2 MMP1 MMP13 NECTIN1 NHP2 NOP10 OFD1 PARN PAX1 PEPD PLEC RBM28 RREB1 RTEL1 RUNX2 SEC23A SEC24C
SFRP4 SLC24A4 TBCE TBX1 TCIRG1 TERC TERT TGFB1 THOC6 TINF2 TNFSF11 TP63 TRPS1 TRPV3 UBE3B UFD1 USB1 VDR WRAP53
